# oxaloacetate(2-) transmembrane transport

Organism: Canis lupus familiaris
Source: Gene Ontology annotations
Aspect: biological process
Evidence codes: IEA electronic annotation

The directed movement of oxaloacetate(2-) across a membrane.

Genes annotated directly (2):
- SLC25A10 (solute carrier family 25 member 10): involved in, IEA
- UCP2 (uncoupling protein 2): involved in, IEA

Identifier: GO:1902356
Parent terms: is a oxaloacetate transport; is a carboxylic acid transmembrane transport
